# regulation of gene expression (GO:0010468) (part 2 of 2)

Organism: Homo sapiens
Source: miEAA, GO Annotations indirect mature

microRNAs, continued:
hsa-miR-4490, hsa-miR-1182, hsa-miR-183-5p, hsa-miR-1251-5p, hsa-miR-122-5p, hsa-miR-4643, hsa-miR-3613-5p, hsa-miR-30d-5p, hsa-miR-6863, hsa-miR-3148, hsa-miR-149-5p, hsa-miR-495-5p, hsa-miR-3191-3p, hsa-miR-195-3p, hsa-miR-675-5p, hsa-miR-129-5p, hsa-miR-5680, hsa-miR-6751-5p, hsa-miR-196a-5p, hsa-miR-621, hsa-miR-4647, hsa-miR-148a-3p, hsa-miR-210-5p, hsa-miR-4699-5p, hsa-miR-5580-3p,
hsa-miR-30a-3p, hsa-miR-4433b-5p, hsa-miR-6730-5p, hsa-miR-6813-5p, hsa-miR-939-5p, hsa-miR-944, hsa-miR-96-5p, hsa-miR-548t-3p, hsa-miR-520c-5p, hsa-miR-1298-3p, hsa-miR-4454, hsa-miR-939-3p, hsa-miR-211-3p, hsa-miR-1278, hsa-miR-4657, hsa-miR-1229-5p, hsa-miR-1251-3p, hsa-miR-1276, hsa-miR-3622a-5p, hsa-miR-548az-3p, hsa-let-7d-5p, hsa-miR-203a-5p, hsa-miR-3150b-5p, hsa-miR-4742-5p, hsa-miR-6763-5p,
hsa-miR-6775-3p, hsa-miR-323a-5p, hsa-miR-514b-5p, hsa-miR-155-5p, hsa-miR-383-3p, hsa-miR-5698, hsa-miR-4313, hsa-miR-1185-1-3p, hsa-miR-7106-5p, hsa-miR-4435, hsa-miR-6858-5p, hsa-miR-548x-5p, hsa-miR-603, hsa-miR-6778-5p, hsa-miR-501-3p, hsa-miR-361-3p, hsa-miR-6891-5p, hsa-miR-501-5p, hsa-miR-660-5p, hsa-miR-656-3p, hsa-miR-516b-5p, hsa-miR-4766-5p, hsa-miR-1255b-5p, hsa-miR-7159-5p, hsa-miR-10a-3p,
hsa-miR-548aq-5p, hsa-miR-6813-3p, hsa-miR-339-5p, hsa-miR-6836-5p, hsa-miR-4749-3p, hsa-miR-200b-5p, hsa-miR-548aj-3p, hsa-miR-6810-5p, hsa-miR-6752-3p, hsa-miR-6832-3p, hsa-miR-92a-3p, hsa-miR-4426, hsa-miR-4700-5p, hsa-miR-326, hsa-miR-3616-3p, hsa-miR-6719-3p, hsa-miR-558, hsa-miR-3614-3p, hsa-miR-4762-3p, hsa-miR-4266, hsa-miR-654-5p, hsa-miR-6733-5p, hsa-miR-1234-3p, hsa-miR-4775, hsa-miR-550a-5p,
hsa-miR-5706, hsa-miR-6090, hsa-let-7f-2-3p, hsa-miR-34a-3p, hsa-miR-6728-5p, hsa-miR-6083, hsa-miR-4690-3p, hsa-miR-5739, hsa-miR-548s, hsa-miR-4437, hsa-miR-377-3p, hsa-miR-6861-5p, hsa-miR-7154-3p, hsa-miR-5581-5p, hsa-miR-1292-3p, hsa-miR-3180-5p, hsa-miR-122b-3p, hsa-miR-30d-3p, hsa-miR-4750-3p, hsa-miR-539-5p, hsa-miR-708-5p, hsa-miR-4722-5p, hsa-miR-125b-2-3p, hsa-miR-1244, hsa-miR-6089,
hsa-miR-335-5p, hsa-miR-1237-3p, hsa-miR-3182, hsa-miR-493-3p, hsa-miR-5702, hsa-miR-544a, hsa-miR-29b-3p, hsa-miR-8069, hsa-miR-6791-5p, hsa-miR-95-5p, hsa-miR-4525, hsa-miR-3679-5p, hsa-miR-27b-5p, hsa-miR-548c-3p, hsa-miR-613, hsa-miR-4447, hsa-miR-520f-5p, hsa-miR-515-5p, hsa-miR-4700-3p, hsa-miR-6868-5p, hsa-miR-887-5p, hsa-miR-3202, hsa-miR-450a-1-3p, hsa-miR-6132, hsa-miR-627-3p,
hsa-miR-26a-1-3p, hsa-miR-302f, hsa-miR-4764-3p, hsa-miR-3187-5p, hsa-miR-6507-5p, hsa-miR-4653-5p, hsa-miR-23c, hsa-miR-3667-3p, hsa-miR-6829-3p, hsa-miR-520d-5p, hsa-miR-1285-3p, hsa-miR-4739, hsa-miR-491-3p, hsa-miR-6873-5p, hsa-miR-622, hsa-miR-4745-5p, hsa-miR-6767-3p, hsa-miR-4430, hsa-miR-8057, hsa-miR-1283, hsa-miR-2116-5p, hsa-miR-4794, hsa-miR-4755-5p, hsa-miR-4776-3p, hsa-miR-6501-3p,
hsa-miR-6764-3p, hsa-miR-513b-5p, hsa-miR-186-3p, hsa-miR-520a-5p, hsa-miR-5683, hsa-miR-93-3p, hsa-miR-224-3p, hsa-miR-590-3p, hsa-miR-3145-5p, hsa-miR-5689, hsa-miR-642b-5p, hsa-miR-6775-5p, hsa-miR-4653-3p, hsa-miR-200c-3p, hsa-miR-4660, hsa-miR-1185-5p, hsa-miR-6802-3p, hsa-miR-4433a-3p, hsa-miR-6828-5p, hsa-miR-5685, hsa-miR-1253, hsa-miR-3194-3p, hsa-miR-5695, hsa-miR-548az-5p, hsa-miR-548ap-3p,
hsa-miR-8059, hsa-miR-3124-3p, hsa-miR-5787, hsa-miR-3074-3p, hsa-miR-2277-5p, hsa-miR-5586-3p, hsa-miR-5195-5p, hsa-miR-607, hsa-miR-4536-3p, hsa-miR-103a-3p, hsa-miR-4732-3p, hsa-miR-1266-5p, hsa-miR-520f-3p, hsa-miR-3650, hsa-miR-3612, hsa-miR-300, hsa-miR-494-3p, hsa-miR-7843-3p, hsa-miR-1306-3p, hsa-miR-892b, hsa-miR-4667-3p, hsa-miR-4294, hsa-miR-5009-3p, hsa-miR-664b-3p, hsa-miR-133a-3p,
hsa-miR-1537-3p, hsa-miR-655-5p, hsa-miR-548j-5p, hsa-miR-3185, hsa-miR-320c, hsa-miR-636, hsa-miR-3973, hsa-miR-299-5p, hsa-miR-7844-5p, hsa-miR-4767, hsa-miR-450b-3p, hsa-miR-194-5p, hsa-miR-631, hsa-miR-1185-2-3p, hsa-miR-885-5p, hsa-miR-146b-5p, hsa-miR-2682-5p, hsa-miR-19a-3p, hsa-miR-3915, hsa-let-7c-3p, hsa-miR-6847-5p, hsa-miR-1246, hsa-miR-3529-3p, hsa-miR-409-3p, hsa-miR-200a-5p,
hsa-miR-4476, hsa-miR-4684-5p, hsa-miR-432-5p, hsa-miR-223-5p, hsa-miR-4723-5p, hsa-miR-889-3p, hsa-miR-1197, hsa-miR-6729-5p, hsa-miR-5010-3p, hsa-miR-6810-3p, hsa-miR-4291, hsa-miR-1302, hsa-miR-548w, hsa-miR-4514, hsa-miR-5699-3p, hsa-miR-30e-3p, hsa-miR-8071, hsa-miR-6780a-3p, hsa-miR-6815-3p, hsa-miR-616-3p, hsa-miR-4433a-5p, hsa-miR-320a-3p, hsa-miR-3152-3p, hsa-miR-5191, hsa-miR-4539,
hsa-miR-519c-5p, hsa-miR-324-5p, hsa-miR-1255a, hsa-miR-4761-5p, hsa-miR-8080, hsa-miR-640, hsa-miR-6794-5p, hsa-miR-19b-3p, hsa-miR-7108-3p, hsa-miR-2276-3p, hsa-miR-3919, hsa-miR-6835-5p, hsa-miR-7151-3p, hsa-miR-5582-3p, hsa-miR-6777-3p, hsa-miR-372-3p, hsa-miR-5195-3p, hsa-miR-4425, hsa-miR-6760-5p, hsa-miR-5583-5p, hsa-miR-6838-5p, hsa-miR-6873-3p, hsa-miR-125a-5p, hsa-miR-4270, hsa-miR-4451,
hsa-miR-548g-5p, hsa-miR-487b-3p, hsa-miR-6844, hsa-miR-516a-5p, hsa-miR-6764-5p, hsa-miR-1248, hsa-miR-5189-3p, hsa-miR-1258, hsa-miR-548ah-3p, hsa-miR-329-5p, hsa-miR-4536-5p, hsa-miR-548t-5p, hsa-miR-6859-3p, hsa-miR-6868-3p, hsa-miR-6742-3p, hsa-miR-448, hsa-miR-585-5p, hsa-miR-204-5p, hsa-miR-4793-3p, hsa-miR-23b-5p, hsa-miR-4311, hsa-miR-218-5p, hsa-miR-3120-3p, hsa-miR-4486, hsa-miR-615-5p,
hsa-miR-20b-3p, hsa-miR-3934-5p, hsa-miR-141-3p, hsa-miR-4642, hsa-miR-202-3p, hsa-miR-550b-2-5p, hsa-miR-3121-3p, hsa-miR-6756-5p, hsa-miR-185-5p, hsa-miR-6824-5p, hsa-miR-301b-5p, hsa-miR-200a-3p, hsa-miR-519d-3p, hsa-let-7a-2-3p, hsa-miR-6893-5p, hsa-miR-633, hsa-miR-3165, hsa-miR-6790-3p, hsa-miR-4645-3p, hsa-miR-5001-3p, hsa-miR-203a-3p, hsa-miR-486-5p, hsa-miR-548f-5p, hsa-miR-597-3p, hsa-miR-301a-5p,
hsa-miR-4698, hsa-miR-374b-5p, hsa-miR-4498, hsa-miR-548e-3p, hsa-miR-760, hsa-miR-4308, hsa-miR-193a-3p, hsa-miR-7108-5p, hsa-miR-330-3p, hsa-miR-4257, hsa-miR-27b-3p, hsa-miR-6761-5p, hsa-miR-335-3p, hsa-miR-34c-5p, hsa-miR-3130-5p, hsa-miR-101-5p, hsa-miR-548ad-5p, hsa-miR-4699-3p, hsa-miR-3658, hsa-miR-6826-3p, hsa-miR-6740-3p, hsa-miR-6889-5p, hsa-miR-3154, hsa-miR-1343-5p, hsa-miR-6876-5p,
hsa-miR-6806-5p, hsa-miR-372-5p, hsa-miR-4423-3p, hsa-miR-4320, hsa-miR-519a-5p, hsa-miR-6839-5p, hsa-miR-6780b-5p, hsa-miR-4489, hsa-miR-6736-5p, hsa-miR-589-3p, hsa-miR-9500, hsa-miR-195-5p, hsa-miR-223-3p, hsa-miR-3159, hsa-miR-525-5p, hsa-miR-7160-5p, hsa-miR-1471, hsa-miR-367-3p, hsa-miR-1252-5p, hsa-miR-4446-3p, hsa-miR-4662a-5p, hsa-miR-7161-3p, hsa-miR-376c-3p, hsa-miR-5700, hsa-miR-4632-5p,
hsa-miR-612, hsa-miR-551b-5p, hsa-miR-3691-3p, hsa-miR-557, hsa-miR-6871-5p, hsa-miR-449c-5p, hsa-miR-519b-5p, hsa-miR-4505, hsa-miR-8055, hsa-miR-208b-3p, hsa-miR-6882-3p, hsa-miR-6867-3p, hsa-miR-4768-5p, hsa-miR-130b-3p, hsa-miR-520h, hsa-miR-3177-5p, hsa-miR-6510-5p, hsa-miR-25-5p, hsa-miR-190a-3p, hsa-miR-3194-5p, hsa-miR-6727-3p, hsa-miR-3150b-3p, hsa-miR-4697-3p, hsa-miR-548au-5p, hsa-miR-6128,
hsa-miR-4659a-5p, hsa-miR-4721, hsa-miR-675-3p, hsa-miR-7158-3p, hsa-miR-4772-3p, hsa-miR-624-3p, hsa-miR-142-3p, hsa-miR-513a-3p, hsa-miR-98-5p, hsa-miR-6778-3p, hsa-miR-520a-3p, hsa-miR-1233-3p, hsa-miR-382-5p, hsa-miR-6509-5p, hsa-miR-142-5p, hsa-miR-5089-5p, hsa-miR-302b-3p, hsa-miR-1972, hsa-miR-6771-3p, hsa-miR-1290, hsa-miR-30c-1-3p, hsa-miR-4735-3p, hsa-miR-8056, hsa-miR-548a-3p, hsa-miR-6758-3p,
hsa-miR-2115-3p, hsa-miR-146a-5p, hsa-miR-6739-3p, hsa-miR-1303, hsa-miR-1207-5p, hsa-miR-7853-5p, hsa-miR-3199, hsa-miR-3663-5p, hsa-miR-548ay-5p, hsa-miR-5000-5p, hsa-miR-423-5p, hsa-miR-22-3p, hsa-miR-499b-5p, hsa-miR-3913-5p, hsa-miR-500a-3p, hsa-miR-518c-5p, hsa-miR-4763-5p, hsa-miR-6856-5p, hsa-miR-150-5p, hsa-miR-1180-5p, hsa-miR-5582-5p, hsa-miR-29b-2-5p, hsa-miR-1179, hsa-miR-1267, hsa-miR-6851-3p,
hsa-miR-3611, hsa-miR-4797-3p, hsa-miR-4635, hsa-miR-4509, hsa-miR-3666, hsa-miR-3679-3p, hsa-miR-197-5p, hsa-miR-6512-3p, hsa-miR-606, hsa-miR-4278, hsa-miR-4747-5p, hsa-miR-548u, hsa-miR-4773, hsa-miR-4289, hsa-miR-328-5p, hsa-miR-3685, hsa-miR-4727-5p, hsa-miR-106a-3p, hsa-miR-5088-3p, hsa-miR-663a, hsa-miR-4729, hsa-miR-3189-5p, hsa-miR-6782-3p, hsa-miR-6831-3p, hsa-miR-1228-5p,
hsa-miR-8485, hsa-miR-219a-5p, hsa-miR-33a-5p, hsa-miR-4302, hsa-miR-3622b-3p, hsa-miR-6848-3p, hsa-miR-221-3p, hsa-miR-6075, hsa-miR-924, hsa-miR-302a-3p, hsa-miR-641, hsa-miR-431-5p, hsa-miR-7852-3p, hsa-miR-6872-3p, hsa-miR-1301-3p, hsa-miR-26a-2-3p, hsa-miR-4999-5p, hsa-miR-1304-5p, hsa-miR-4713-5p, hsa-miR-203b-3p, hsa-miR-548av-3p, hsa-miR-885-3p, hsa-miR-4771, hsa-miR-6780a-5p, hsa-miR-4466,
hsa-miR-4273, hsa-miR-7150, hsa-miR-548ac, hsa-miR-1304-3p, hsa-miR-16-5p, hsa-miR-141-5p, hsa-miR-181c-5p, hsa-miR-4707-3p, hsa-miR-4715-3p, hsa-miR-202-5p, hsa-miR-6840-3p, hsa-miR-6081, hsa-miR-23b-3p, hsa-miR-34a-5p, hsa-miR-6504-3p, hsa-miR-3175, hsa-miR-30e-5p, hsa-miR-6745, hsa-miR-548h-3p, hsa-miR-576-5p, hsa-miR-4652-5p, hsa-miR-1271-5p, hsa-miR-1281, hsa-miR-4330, hsa-miR-3667-5p,
hsa-miR-512-5p, hsa-miR-599, hsa-miR-4534, hsa-miR-548e-5p, hsa-miR-4666a-3p, hsa-miR-4662a-3p, hsa-miR-185-3p, hsa-miR-1306-5p, hsa-miR-302d-3p, hsa-miR-4526, hsa-miR-4511, hsa-miR-4424, hsa-miR-548d-3p, hsa-miR-759, hsa-miR-188-3p, hsa-miR-7703, hsa-miR-6779-5p, hsa-miR-30c-2-3p, hsa-miR-4493, hsa-miR-6838-3p, hsa-miR-378a-5p, hsa-miR-3133, hsa-miR-647, hsa-miR-5589-5p, hsa-miR-8073,
hsa-miR-548d-5p, hsa-miR-873-5p, hsa-miR-6069, hsa-miR-8079, hsa-miR-6878-5p, hsa-miR-505-5p, hsa-miR-4464, hsa-miR-148a-5p, hsa-miR-942-5p, hsa-miR-3617-5p, hsa-miR-551a, hsa-miR-4282, hsa-miR-4789-5p, hsa-miR-5091, hsa-miR-4685-5p, hsa-miR-6859-5p, hsa-miR-4787-3p, hsa-miR-124-3p, hsa-miR-124-5p, hsa-miR-513c-3p, hsa-miR-98-3p, hsa-miR-302c-5p, hsa-miR-2681-5p, hsa-miR-6893-3p, hsa-miR-5190,
hsa-miR-3974, hsa-miR-940, hsa-miR-4284, hsa-miR-3924, hsa-miR-30c-5p, hsa-miR-432-3p, hsa-miR-374c-5p, hsa-miR-6072, hsa-miR-365b-5p, hsa-miR-8063, hsa-miR-379-3p, hsa-miR-4292, hsa-miR-3668, hsa-miR-2113, hsa-miR-3166, hsa-miR-4659b-5p, hsa-miR-504-3p, hsa-miR-6885-5p, hsa-miR-6837-5p, hsa-miR-935, hsa-miR-1909-5p, hsa-miR-4765, hsa-miR-140-3p, hsa-miR-1193, hsa-miR-1260b,
hsa-miR-145-5p, hsa-miR-19b-1-5p, hsa-miR-4418, hsa-miR-192-5p, hsa-miR-4492, hsa-miR-379-5p, hsa-miR-933, hsa-miR-18a-5p, hsa-miR-3144-5p, hsa-miR-6847-3p, hsa-miR-1203, hsa-miR-6507-3p, hsa-miR-1827, hsa-miR-6884-5p, hsa-miR-4757-5p, hsa-miR-6895-3p, hsa-miR-7152-3p, hsa-miR-769-5p, hsa-miR-486-3p, hsa-miR-4672, hsa-miR-4252, hsa-miR-4316, hsa-miR-577, hsa-miR-518f-5p, hsa-miR-875-3p,
hsa-miR-181d-5p, hsa-miR-548b-5p, hsa-miR-506-3p, hsa-miR-4259, hsa-miR-582-5p, hsa-let-7a-3p, hsa-miR-891a-3p, hsa-miR-4510, hsa-miR-182-5p, hsa-miR-520g-3p, hsa-miR-7113-3p, hsa-miR-4774-5p, hsa-miR-4742-3p, hsa-miR-3132, hsa-miR-643, hsa-miR-3922-5p, hsa-miR-138-5p, hsa-miR-214-5p, hsa-miR-433-3p, hsa-miR-548v, hsa-miR-371b-5p, hsa-miR-23a-5p, hsa-miR-219a-2-3p, hsa-miR-7114-3p, hsa-miR-410-3p,
hsa-miR-466, hsa-miR-4272, hsa-miR-1976, hsa-miR-3620-3p, hsa-miR-3606-5p, hsa-miR-6870-3p, hsa-miR-4537, hsa-miR-4504, hsa-miR-9-3p, hsa-miR-384, hsa-miR-4746-5p, hsa-miR-6834-3p, hsa-miR-744-3p, hsa-miR-92a-2-5p, hsa-miR-4463, hsa-miR-3689b-3p, hsa-miR-4694-3p, hsa-miR-5196-5p, hsa-miR-24-3p, hsa-miR-4752, hsa-miR-450a-2-3p, hsa-miR-4681, hsa-miR-588, hsa-miR-6758-5p, hsa-miR-511-3p,
hsa-miR-670-3p, hsa-miR-4728-5p, hsa-miR-548a-5p, hsa-miR-3125, hsa-miR-7850-5p, hsa-miR-3605-5p, hsa-miR-128-2-5p, hsa-miR-3160-3p, hsa-miR-6086, hsa-miR-6505-5p, hsa-miR-4297, hsa-miR-449b-5p, hsa-miR-8076, hsa-miR-340-5p, hsa-miR-1275, hsa-miR-377-5p, hsa-miR-8074, hsa-miR-4726-3p, hsa-miR-323a-3p, hsa-miR-93-5p, hsa-miR-5093, hsa-miR-544b, hsa-miR-153-3p, hsa-miR-5193, hsa-miR-4651,
hsa-miR-6824-3p, hsa-miR-491-5p, hsa-miR-6787-3p, hsa-miR-143-5p, hsa-miR-1270, hsa-miR-3161, hsa-miR-548aa, hsa-miR-4725-3p, hsa-miR-1229-3p, hsa-miR-1-5p, hsa-miR-5583-3p, hsa-miR-589-5p, hsa-miR-1292-5p, hsa-miR-3649, hsa-miR-888-5p, hsa-miR-519c-3p, hsa-miR-6808-3p, hsa-miR-4726-5p, hsa-miR-7157-5p, hsa-miR-4689, hsa-miR-877-5p, hsa-miR-4680-3p, hsa-miR-4716-3p, hsa-miR-298, hsa-miR-4295,
hsa-miR-20a-3p, hsa-miR-6752-5p, hsa-miR-3686, hsa-miR-455-3p, hsa-miR-6500-3p, hsa-miR-212-5p, hsa-miR-548j-3p, hsa-miR-5590-3p, hsa-miR-34b-5p, hsa-miR-3158-3p, hsa-miR-6721-5p, hsa-miR-601, hsa-miR-490-5p, hsa-miR-6748-5p, hsa-miR-3622b-5p, hsa-miR-6842-5p, hsa-miR-4764-5p, hsa-miR-4753-5p, hsa-miR-215-5p, hsa-miR-155-3p, hsa-miR-579-3p, hsa-miR-646, hsa-miR-450a-5p, hsa-miR-224-5p, hsa-miR-1913,
hsa-miR-5693, hsa-miR-324-3p, hsa-miR-4662b, hsa-miR-4495, hsa-miR-616-5p, hsa-miR-4518, hsa-miR-1323, hsa-miR-660-3p, hsa-miR-6742-5p, hsa-miR-520e-3p, hsa-miR-10b-5p, hsa-miR-4304, hsa-miR-186-5p, hsa-miR-135b-5p, hsa-miR-19a-5p, hsa-miR-6817-5p, hsa-miR-208a-5p, hsa-let-7a-5p, hsa-miR-3910, hsa-miR-562, hsa-miR-548aj-5p, hsa-miR-505-3p, hsa-miR-625-5p, hsa-miR-302b-5p, hsa-miR-3911,
hsa-miR-922, hsa-miR-4450, hsa-miR-624-5p, hsa-miR-3660, hsa-miR-4641, hsa-miR-6793-3p, hsa-miR-483-3p, hsa-miR-4485-5p, hsa-miR-6515-5p, hsa-miR-8082, hsa-miR-520d-3p, hsa-miR-4309, hsa-miR-101-3p, hsa-miR-3978, hsa-miR-1908-5p, hsa-miR-5591-3p, hsa-miR-6133, hsa-miR-1250-3p, hsa-miR-4666a-5p, hsa-miR-7107-5p, hsa-miR-6881-3p, hsa-miR-4781-5p, hsa-miR-7843-5p, hsa-miR-3646, hsa-miR-29c-3p,
hsa-miR-4760-5p, hsa-miR-4441, hsa-miR-620, hsa-miR-5586-5p, hsa-miR-642b-3p, hsa-miR-4472, hsa-miR-1178-3p, hsa-miR-561-5p, hsa-let-7c-5p, hsa-miR-7153-3p, hsa-miR-6762-3p, hsa-miR-6741-3p, hsa-miR-545-3p, hsa-miR-651-3p, hsa-miR-592, hsa-miR-550a-3-5p
